Systemic mastocytosis with associated clonal, hematologic non-mast-cell lineage disease
Homo sapiens, DisGeNET, curated associations

UMLS: C1301365
Class: Neoplastic Process

Associated genes (4):
- KIT (KIT proto-oncogene, receptor tyrosine kinase): score 0.31; ORPHANET; 0 papers
- SRSF2 (serine and arginine rich splicing factor 2): score 0.30; ORPHANET; 1 papers
- TET2 (tet methylcytosine dioxygenase 2): score 0.30; ORPHANET; 1 papers
- ASXL1 (ASXL transcriptional regulator 1): score 0.30; ORPHANET; 1 papers
